# meiotic spindle pole

Organism: Candida dubliniensis CD36
Source: Gene Ontology annotations
Aspect: cellular component
Evidence codes: IEA electronic annotation

Either of the ends of a meiotic spindle, a spindle that forms as part of meiosis, where spindle microtubules are organized; usually contains a microtubule organizing center and accessory molecules, spindle microtubules and astral microtubules.

Genes annotated directly: located in, IEA (5):
CDC5, CD36_12670, SEC8, YPT31, KAR3

Identifier: GO:0090619
Parent terms: is a spindle pole; part of meiotic spindle
